Organism: Homo sapiens
Source: miEAA, miRWalk GO mature

microRNAs (47):
- hsa-let-7a-5p
- hsa-let-7c-5p
- hsa-miR-1-3p
- hsa-miR-100-5p
- hsa-miR-101-3p
- hsa-miR-103a-3p
- hsa-miR-10a-5p
- hsa-miR-1226-3p
- hsa-miR-124-3p
- hsa-miR-128-3p
- hsa-miR-129-5p
- hsa-miR-130a-3p
- hsa-miR-132-3p
- hsa-miR-140-3p
- hsa-miR-141-3p
- hsa-miR-146a-5p
- hsa-miR-146b-5p
- hsa-miR-15a-5p
- hsa-miR-16-5p
- hsa-miR-17-5p
- hsa-miR-181c-5p
- hsa-miR-182-5p
- hsa-miR-186-5p
- hsa-miR-192-5p
- hsa-miR-193b-3p
- hsa-miR-194-5p
- hsa-miR-197-3p
- hsa-miR-19a-3p
- hsa-miR-19b-3p
- hsa-miR-200c-3p
- hsa-miR-20a-5p
- hsa-miR-21-5p
- hsa-miR-210-3p
- hsa-miR-215-5p
- hsa-miR-222-3p
- hsa-miR-24-3p
- hsa-miR-26b-5p
- hsa-miR-302c-3p
- hsa-miR-328-3p
- hsa-miR-330-5p
- hsa-miR-335-5p
- hsa-miR-423-3p
- hsa-miR-7-5p
- hsa-miR-744-5p
- hsa-miR-92a-3p
- hsa-miR-93-3p
- hsa-miR-93-5p

microRNA set: GO0007178 transmembrane receptor protein serine threonine kinase signaling pathway
